positive regulation of DNA-templated transcription
Candidozyma auris, Gene Ontology annotations

Any process that activates or increases the frequency, rate or extent of cellular DNA-templated transcription.

Identifier: GO:0045893
Synonyms: positive regulation of cellular transcription, DNA-dependent; positive regulation of transcription, DNA-dependent; positive regulation of transcription, DNA-templated; up regulation of transcription, DNA-dependent; up-regulation of transcription, DNA-dependent; upregulation of transcription, DNA-dependent
Parent terms: is a regulation of DNA-templated transcription; is a positive regulation of RNA biosynthetic process
Regulates: positively regulates DNA-templated transcription
Child terms with annotated genes: positive regulation of DNA-templated transcription, elongation (3); positive regulation of mating-type specific transcription, DNA-templated (1); positive regulation of transcription by RNA polymerase II (18); positive regulation of termination of DNA-templated transcription (1); positive regulation of DNA-templated transcription initiation (3)
Aspect: biological process
Evidence codes: IEA electronic annotation

Genes annotated directly (3):
- CJI97_005203: acts upstream of or within, IEA
- CJI97_001204: acts upstream of or within, IEA
- B9J08_004752: acts upstream of or within, IEA

Further genes annotated to more specific terms (20):
B9J08_000025, B9J08_000291, B9J08_000645, B9J08_000747, B9J08_001190, B9J08_001300, B9J08_001400, B9J08_001872, B9J08_002060, B9J08_002837, B9J08_003424, B9J08_003736, B9J08_003966, B9J08_004340, B9J08_004457, B9J08_004624, CJI97_003934, CJI97_005719, CRZ1, GLC7
